# combined oxidative phosphorylation deficiency 19

Organism: Saccharomyces cerevisiae S288C
Source: Alliance of Genome Resources disease annotations
Evidence codes: IEA electronic annotation

A combined oxidative phosphorylation deficiency that has material basis in homozygous or compound heterozygous mutation in the LYRM4 gene on chromosome 6p25.1.

Associated genes (1):
- ISD11 (Isd11p): implicated via orthology, IEA based on LYRM4 (Hsa)

Identifier: DOID:0111476
Synonyms: COXPD19; LYRM4-related condition; severe neonatal lactic acidosis due to NFS1-ISD11 complex deficiency
Parent terms: is a autosomal recessive disease; is a combined oxidative phosphorylation deficiency
